Compounds and their targets, Probes & Drugs
Organism: Homo sapiens

SCAL-255: CYP3A4 (biochemical pActivity 5.16); CYP2C9 (biochemical pActivity 5.74)
VU0469650: CYP3A4 (biochemical pActivity 5.16); CYP2D6 (biochemical pActivity 4.91); GRM1 (cellular pActivity 7.0)
CASOPITANT: CYP3A4 (biochemical pActivity 5.16); SIGMAR1 (biochemical pActivity 5.53); TACR1 (antagonist; biochemical pActivity 9.4; cellular pActivity 9.48; drug target)
PD192049: CYP3A4 (biochemical pActivity 5.17); SCN9A (biochemical pActivity 7.92; cellular pActivity 7.92)
PD083652: CYP3A4 (biochemical pActivity 5.19); CYP2C9 (biochemical pActivity 6.7); PLK1 (biochemical pActivity 9.0)
PD134236: CYP3A4 (biochemical pActivity 5.19); ROCK1 (biochemical pActivity 7.4)
PD056343: CYP3A4 (biochemical pActivity 5.2)
PD080857: CYP3A4 (biochemical pActivity 5.2); CYP26A1 (cellular pActivity 7.7)
PD139758: CYP3A4 (biochemical pActivity 5.22); CYP2D6 (biochemical pActivity 5.8); FAAH (covalent)
Norverapamil (hydrochloride): CYP3A4 (biochemical pActivity 5.23); ABCB1 (biochemical pActivity 5.37; cellular pActivity 6.28); CYP3A5 (biochemical pActivity 5.34)
PD192028: CYP3A4 (biochemical pActivity 5.23); SCN9A (biochemical pActivity 7.82; cellular pActivity 7.82)
PD081041: CYP3A4 (biochemical pActivity 5.25); MAPK14 (biochemical pActivity 9.15)
PD084331: CYP3A4 (biochemical pActivity 5.25); MAPK14 (biochemical pActivity 9.3)
ALPHA-HYDROXY-MIDAZOLAM: CYP3A4 (biochemical pActivity 5.28)
GT-1282: CYP3A4 (biochemical pActivity 5.28); CCR5 (cellular pActivity 7.79)
PD189063: CYP3A4 (biochemical pActivity 5.28); SCN9A (biochemical pActivity 6.83; cellular pActivity 6.83)
Diallyl phthalate: CYP3A4 (biochemical pActivity 5.3)
LAS101057: CYP3A4 (biochemical pActivity 5.3); CYP2C19 (biochemical pActivity 5.58); ADORA2B (antagonist; biochemical pActivity 7.62; cellular pActivity 7.27; drug target)
PD134242: CYP3A4 (biochemical pActivity 5.31); ROCK1 (biochemical pActivity 8.7)
PD081640: CYP3A4 (biochemical pActivity 5.32); CYP2C9 (biochemical pActivity 5.11); NAMPT (biochemical pActivity 8.06)
PD083806: CYP3A4 (biochemical pActivity 5.32); KDR (biochemical pActivity 7.44)
PD081995: CYP3A4 (biochemical pActivity 5.34); PLK1 (biochemical pActivity 8.52); CYP2C9 (biochemical pActivity 6.05)
PD189057: CYP3A4 (biochemical pActivity 5.34); SCN9A (biochemical pActivity 6.56; cellular pActivity 6.56)
PD139823: CYP3A4 (biochemical pActivity 5.35); ESRRA (covalent; biochemical pActivity 7.21; cellular pActivity 5.64)
LEFAMULIN: CYP3A4 (biochemical pActivity 5.35); KCNH2 (biochemical pActivity 4.11); ABCB1 (cellular pActivity 4.47)
PD080987: CYP3A4 (biochemical pActivity 5.35); MAPK14 (biochemical pActivity 9.4)
STING agonist-17: CYP3A4 (biochemical pActivity 5.38); STING1 (biochemical pActivity 10.21; cellular pActivity 9.07)
YS-370: CYP3A4 (biochemical pActivity 5.39); ABCB1 (biochemical pActivity 5.29; cellular pActivity 4.78)
PD191589: CYP3A4 (biochemical pActivity 5.39); CYP2C9 (biochemical pActivity 5.92); SCN9A (biochemical pActivity 7.82; cellular pActivity 7.82)
PD227642: CYP3A4 (biochemical pActivity 5.4); CYP2C19 (biochemical pActivity 4.4)
PD230680: CYP3A4 (biochemical pActivity 5.4); IMPA1 (biochemical pActivity 4.85); CYP2C9 (biochemical pActivity 5.4)
PD081533: CYP3A4 (biochemical pActivity 5.4); MAPK14 (biochemical pActivity 8.7)
PBRM: CYP3A4 (biochemical pActivity 5.41); HSD17B1 (inhibitor; covalent; biochemical pActivity 7.09; cellular pActivity 7.09)
PD082265: CYP3A4 (biochemical pActivity 5.41); PLK1 (biochemical pActivity 9.0)
PD189061: CYP3A4 (biochemical pActivity 5.41); SCN9A (biochemical pActivity 7.2; cellular pActivity 7.2); SCN10A (biochemical pActivity 6.35; cellular pActivity 6.35)
JSM-10292: CYP3A4 (biochemical pActivity 5.42); BDKRB2 (cellular pActivity 8.51)
PD139821: CYP3A4 (biochemical pActivity 5.42); ESRRA (covalent; biochemical pActivity 6.85; cellular pActivity 5.57)
PD082323: CYP3A4 (biochemical pActivity 5.42); MDM2 (biochemical pActivity 8.07)
PD138459: CYP3A4 (biochemical pActivity 5.46); CYP2C9 (biochemical pActivity 5.47); EGFR (inhibitor; covalent; biochemical pActivity 6.6; cellular pActivity 7.83)
ML014: CYP3A4 (biochemical pActivity 5.46); ROCK2 (biochemical pActivity 7.1)
